Organism: Homo sapiens
Source: Enrichr library Rare Diseases AutoRIF ARCHS4 Predictions
Set type: genes associated with a disease
Resource: https://amp.pharm.mssm.edu/geneshot/

Genes (200):
NFE2L1, SLC4A2, TM9SF4, SLC39A14, BLTP2, MYH9, TRIM29, PCNX3, LRP1, SUPT6H, CERS2, RAB11FIP5, MYO1B, TJP2, SEC61A1, DSC2, BCL9L, IRS1, GJB5, TAOK2, OSBP, CEP170B, CDH1, KRT14, PTK7,
DSP, APP, SDC4, ABL1, SHC1, AKT1, FLII, HUWE1, COL16A1, NUCB1, BPNT2, FAM120A, FERMT1, ALDH4A1, HR, UPF1, SDF4, EPAS1, ERF, TSPAN9, KCTD11, ADAM15, TMEM63B, MAP4, ANKRD52,
PKP3, JUP, ATP2A2, PIEZO1, SLC20A2, NHSL3, SCRIB, LAMC1, CDH3, PNLIPRP3, CAST, CYFIP1, VAV2, EPHB4, ACTN1, DVL3, DAG1, NDST1, IFFO2, ITGB5, POR, SACK1H, AP3D1, SCAF1, NACC1,
EIF4G1, ITPKC, PTPRF, MOGS, GTF3C1, SLC39A7, KRT17, ESRP2, CAPN1, NECTIN1, KRT6B, P4HB, MPRIP, COL17A1, SEC16A, FLNB, MRC2, HDLBP, SLC12A4, SEMA3F, INTS1, LRP5, LAD1, LAMB1, INPPL1,
GBF1, MYO1C, ADIPOR2, CTNND1, ANO6, GALNT2, PERP, ARHGEF5, MICALL1, SDC1, AFF4, RARG, APLP2, SACK1G, SLC9A1, SERPINB5, SPINT1, ZDHHC5, H6PD, ARHGAP35, GJB3, CAPNS1, NOMO2, INF2, MLEC,
ITPR3, DAB2IP, GANAB, ADAM9, ACTN4, CLCA2, NIBAN2, TMBIM1, NOMO1, YAP1, EPS8L2, MINK1, MGAT4B, UBE3C, LSR, ATRN, SH3PXD2A, TANC1, PDIA4, CLDN1, KIAA1671, PC, SERINC2, SFN, GPR107,
CTNNA1, CDC42EP1, TINAGL1, LAMP1, CD151, RRBP1, KIF1C, PVR, PHRF1, GCN1, NOP9, ZC3H7B, OSMR, CLPTM1, CDC42BPB, EXT2, MYOF, COL18A1, DSC3, KIF13A, IRF6, ADGRF4, FKBP10, MYO1D, ERGIC1,
SMG5, LAMA5, EPHX1, CLUH, LAMB2, ALS2CL, TM9SF3, SURF4, CHPF, RAD23B, PTPRK, CHPF2, TBC1D9B, GPC1, BCAR1, PRRC2A, SNX33, PLXNB2, PLXNA1, GLUD1, GIPC1, KDM5C, NCOR2, CNOT12, ITGA2

Set: Amelogenesis imperfecta
